Organism: Homo sapiens
Source: miEAA, GO Annotations mature

microRNAs (1):
hsa-miR-34a-5p

microRNA set: negative regulation of transmembrane transport (GO:0034763)
